Organism: Homo sapiens
Source: ChEA3 tissue library, other lower GI
Content: genes co-expressed with the factor in samples of this tissue

Co-expressed genes (300):
USP8, MPV17L, MTO1, HELB, SLC35E3, ZNF8, CCDC122, FBXL20, HNRNPA1P54, EXPH5, ZNF471, ZNF382, KLRD1, ZNF844, BDP1, ANKRD12, ZNF713, YIPF4, EXOSC6, ZNF791, ATXN3, ZNF431, CCDC90B, SFXN2, RPS6KA5,
ANKRD36, HINFP, ODF2L, ZBTB25, ZNF774, C5AR2, ZNF383, ZNF347, BOD1L1, TRAPPC2, PRRC2C, ZBTB8B, RASEF, ASTN2, KIR3DX1, ZNF562, ANKRD36C, SPICE1, ZNF793, PGBD4, NPFFR1, AGO3, SCRG1, MCF2L2, ZNF268,
RP11-307A17.2, ZNF891, ZNF506, KDM5A, FAM221A, ZNF814, GIGYF2, CCDC125, SAG, GOSR1, BAZ2B, ZPR1, RDH16, MDM4, SSTR2, MCPH1, AKAP9, CNKSR3, CACNA1A, METTL2B, RBM39, CNR2, METTL21A, SNX29P2, GDPGP1,
AFG2A, PEX26, PCNX2, MYLK3, C2CD3, GPR155, FAM227A, PPP1R9A, MEMO1, CHD6, KIAA1958, RPP14, ZBTB43, ZNF7, MECOM, ADAMTSL3, INTS6, CLIP1, POU5F2, ESYT3, GABPB2, ARID4B, CD200, ZNF611, LIN28A,
LINC02210, ZNF665, MMS22L, SMARCC1, RP11-10O17.1, CCDC30, TRIM72, ZNF430, SRGAP3, ZNF283, GALR1, DNAL1, NBPF9, HOOK3, FAM228B, ZNF234, F2RL3, TNFRSF9, PCDHB1, PNPT1, SLC60A2, KCNB1, SRP19, CACNG8, C8orf34,
RP11-111M22.2, ZBTB8A, RNF115, ARL17B, OTUD7B, FBXO48, RNPC3, TMEM212, C15orf40, ZNF101, AC073065.3, POLN, ZNF264, MAGI1, TVP23C, MLANA, KIF6, SCAND2P, ZNF675, TOGARAM2, STK33, ZNF329, CFLAR, SON, FAM241A,
VPS53, GFOD2, ZNF483, LRRC57, PPFIBP1, IRGQ, NEMF, CFAP251, RHD, ATP6V0A2, HSPA4L, CRLF3, CHST12, SLFN12L, RNFT2, SGK3, GVQW1, TTC7B, GATAD1, ZFP42, NEDD4, PCDHGB8P, C17orf75, RPAP2, RP11-169L17.3,
RP11-345J4.5, CA5B, MIPOL1, TSEN2, ATXN2, PHACTR4, FSIP2, LARP1B, ZNF556, CTCFL, RAD51D, VASH2, NOL9, ANKRD18A, RSPH3, ZMYND8, LRCH3, TATDN2P2, XRCC2, CHD7, PAAF1, NMNAT1, OPHN1, TMEM192, OPA3,
ZNF850, CCDC171, ALG11, TBCCD1, SHTN1, ANKRD36B, PCDHGA8, ZNF554, LRRFIP1, ASB3, C6orf163, RHEX, TAF1D, ZNF619, ZNF765, SLTM, NUBPL, ZNF302, CFAP97D1, MTRFR, STAU2, ZNF121, UPF2, RASGRP3, PTGES3L,
CFAP221, INTU, ZNF396, RP11-346I3.2, MAGEA10, CCL16, KCNJ5, ZNF200, GSTO2, IFT54, CRPPA, RP11-124L9.2, ZNF544, DCDC1, CASP8, ORC6, TADA2A, DRC8, KCNJ6, RGSL1, DMAC2L, SHPRH, ZNF250, FBXL2, SGO2,
ZNF714, NANOG, TEX9, B3GALNT2, GTF2IRD2, INSYN2A, TBC1D32, CHD2, C3orf62, ARHGEF38, AC073109.2, AP4S1, TSPAN10, HERC4, SPRYD4, GLB1L3, RP4-701O16.5, C4BPB, ZNF66, TSLIG3C, MTA3, CFAP69, LCLAT1, DZANK1, HEBP2,
WHAMM, OLA1P3, BBOF1, SERAC1, AC074019.2, GPATCH2, LYPD5, NOPCHAP1, AHI1, AK9, NEK5, DPPA4, WHAMMP3, KCNG4, SERPINA10, GON4L, CYP1A2, EFCAB12, TMEM68, E2F3P2, ZNF99, CICP27, HCAR1, SDCCAG8, WDPCP

Transcription factor: ZNF26 (zinc finger protein 26)
